Organism: Rattus norvegicus
Source: Rat Genome Database, Mammalian Phenotype annotations

Genes whose perturbation gives this phenotype (1):
- Esr2 (estrogen receptor 2): PMID:28520870

Phenotype: absent oocytes
absence of mature germ cells in the female
Identifier: MP:0004805
Parent terms: is a absent gametes; is a decreased oocyte number
